Organism: Xenopus tropicalis
Source: Alliance of Genome Resources disease annotations
Evidence codes: IEA electronic annotation

Associated genes (1):
- phgdh (phosphoglycerate dehydrogenase): implicated via orthology, IEA based on PHGDH (Hsa), Phgdh (Dme)

Disease: PHGDH deficiency
A serine deficiency that has material basis in deficiency of phosphoglycerate dehydrogenase which results in a disruption of L-serine biosynthesis.
Identifier: DOID:0050722
Synonyms: PHGDHD; phosphoglycerate dehydrogenase deficiency
Parent terms: is a serine deficiency; is a microcephaly; is a visual epilepsy; is a carbohydrate metabolic disorder; is a Psychomotor Disorders
